cytotoxic T cell pyroptotic cell death
Gallus gallus, Gene Ontology annotations

A pyroptotic cell death process that occurs in a cytotoxic T cell.

Identifier: GO:1902483
Parent terms: is a pyroptotic cell death
Aspect: biological process
Evidence codes: IEA electronic annotation

Genes annotated directly (1):
- GZMA (granzyme A): involved in, IEA
